Organism: Danio rerio
Source: Gene Ontology annotations
Aspect: biological process
Evidence codes: IEA electronic annotation

Genes annotated directly (1):
- si:dkey-126h10.1 (si:dkey-126h10.1): involved in, IEA

GO term: gamma-aminobutyric acid import
The directed movement of gamma-aminobutyric acid (GABA, 4-aminobutyrate) into a cell or organelle.
Identifier: GO:0051939
Synonyms: 4-aminobutyrate import; GABA import; gamma-aminobutyrate import; gamma-aminobutyric acid uptake
Parent terms: is a acidic amino acid transport; is a gamma-aminobutyric acid transport
